Organism: Homo sapiens
Source: miEAA, NPInter precursor

microRNAs (5):
- hsa-mir-148a
- hsa-mir-148b
- hsa-mir-181c
- hsa-mir-181d
- hsa-mir-421

microRNA set: NONHSAG006520
